Gene set: GOCC_PRP19_COMPLEX
Species: Mus musculus
Database: MSigDB 2026.2.Mm, GO cellular component
Description: Prp19 complex
Exact source: GO:0000974

Members (16):
- Bcas2 (BCAS2 pre-mRNA processing factor)
- Cdc5l (cell division cycle 5-like)
- Cdc5lrt8 (cell division cycle 5 like, retrotransposed 8)
- Cdc5lrt9 (cell division cycle 5 like, retrotransposed 9)
- Crnkl1 (crooked neck pre-mRNA splicing factor 1)
- Ctnnbl1 (catenin, beta like 1)
- Cwc15 (CWC15 spliceosome-associated protein)
- Hspa8 (heat shock protein family A (Hsp70) member 8)
- Isy1 (spliceosome associated protein)
- Plrg1 (pleiotropic regulator 1)
- Polr2a (polymerase (RNA) II (DNA directed) polypeptide A)
- Prpf19 (pre-mRNA processing factor 19)
- Rbm22 (RNA binding motif protein 22)
- Syf2 (SYF2 homolog, RNA splicing factor (S. cerevisiae))
- U2af2 (U2 small nuclear ribonucleoprotein auxiliary factor (U2AF) 2)
- Xab2 (XPA binding protein 2)
